Organism: Danio rerio
Source: ZFIN single-gene phenotypes, by affected structure or process
Aspect: biological process

Genes whose perturbation gives this phenotype (1):
- ptpro (protein tyrosine phosphatase receptor type O): (disrupted) AB + MO2-ptpro ZDB-PUB-130211-5

Phenotype: neuron fate determination
The process in which a cell becomes capable of differentiating autonomously into a neuron regardless of its environment; upon determination, the cell fate cannot be reversed.
Identifier: GO:0048664
Parent terms: is a cell fate determination; part of neuron fate commitment
